Organism: Mus musculus
Source: miEAA, GO Annotations indirect mature

microRNAs (14):
- mmu-miR-30e-5p
- mmu-miR-188-5p
- mmu-miR-34b-5p
- mmu-miR-17-5p
- mmu-miR-155-5p
- mmu-miR-7b-5p
- mmu-miR-425-5p
- mmu-miR-19b-3p
- mmu-miR-15a-5p
- mmu-miR-370-3p
- mmu-miR-127-3p
- mmu-miR-666-3p
- mmu-miR-301b-3p
- mmu-miR-99b-5p

microRNA set: positive regulation of sensory perception of pain (GO:1904058)
